# 3',4'-Dihydroxyflavone

Organism: Homo sapiens
Source: DSigDB
Evidence: PubChem bioassay activity

Targets (8):
- ALDH1A1 (aldehyde dehydrogenase 1 family member A1): Potency 25.1189 uM
- MAPT (microtubule associated protein tau): Potency 17.7828 uM
- ALOX15 (arachidonate 15-lipoxygenase): Potency 1.5849 uM
- MAPK1 (mitogen-activated protein kinase 1): Potency 7.9433 uM
- CYP3A4 (cytochrome P450 family 3 subfamily A member 4): Potency 15.8489 uM
- POLK (DNA polymerase kappa): Potency 14.1254 uM
- HPGD (15-hydroxyprostaglandin dehydrogenase): Potency 7.0795 uM
- SMN2 (survival of motor neuron 2, centromeric): Potency 14.1254 uM
